Gene set: Child Development Disorders, Pervasive
Species: Homo sapiens
Database: Enrichr library PhenGenI Association 2021
Set type: genes mapped to variants associated with a trait
Resource: https://www.ncbi.nlm.nih.gov/gap/phegeni

Genes (2726):
SOSTDC1, SREK1, KRT8P5, FBXO33, DPPA2P3, PHLDA1, MIR4693, PCSK2, STK31, HLA-DQA2, HIBCH, MIR190A, RNU5B-4P, NEDD4, MAF, MTND2P7, CTH, LSM7, LINC00906, SULF1, GPR17, CCR12P, SORCS2, PPP1R21, CCDC179,
HCG26P3, GOLGA5, ITGA6, TWIST2, RNA5SP164, ZNF827, LINC00290, ISOC2, KATNBL1P4, FBN2, SLC4A1APP2, DGKZP1, MTND5P16, FAM32DP, CACNA2D4, NPR3, SLC9A2, GNAO1, LINC00839, CSMD1, CRIM1, TAPT1, RNA5SP337, BCAS3, ST3GAL1,
SAR1B, PTMAP6, SLC38A8, MAGI2, MYZAP, LOC101930109, GNPDA1, ARID3C, OVOL2, SLC7A13, ARL2BPP2, MIR302E, TRIM44, ASCL2, AOAH-IT1, ADCYAP1R1, GTSCR1, MIRLET7A1, SRGAP3, GSG1L, ST3GAL5P1, MPDZ, MIR4496, OTX2P1, BCL6,
RIPK2, IL1R2, RERE, PMP2, CEP41, MIR3125, GSE1, UBE2NL, TUBB6P1, EXTL2, ISCA1P1, ZWINT, PHF5AP5, NDUFB8P3, CDCA7L, SEC14L5, DDX6P1, GTF3C3, MSRA, MARK2P11, MIR3121, ISX, LOC101929698, HPX, SV2C,
RPL21P26, RPS28P8, TRIM15, LINC00540, ARL6IP1P3, RPL12P4, LINC01241, RNA5SP94, DNAH9, PTPRD, RPL23P11, MIR148A, SSPN, LINC00620, RBFOX3, LOC102724463, RPS12P4, GNAQ, STK32A, RPS27AP17, BMS1, TMEM154, TPP2, MYLK, MTUS2,
DBF4P2, MIR302F, RSRC2, MTND3P1, DOCK2, LINC02906, STIM2, ROR1, RPS3AP9, SNRK, SLC28A3, PLCXD3, MRGPRX1, SMIM30, TJP2, PRR5L, RPL21P17, HMGB3P19, OCA2, RPL13AP25, PRICKLE2-AS1, ITPKB, DBIP1, TTC27, ALKBH7,
SDK2, RPL9P21, AKAP8P1, ACTR3B, ACTBP8, VAV3, ZNF887P, RNU7-82P, LOC642484, RGS18, LINC02914, H3-5, RPL17P25, NEUROG1, PSMC4, SLC16A12, FDPSP1, GRPEL2P1, RPL23AP59, RAD23BP1, RPL7AP56, KRT127P, SULT1C5P, SHANK2, MAPKAPK5P1,
CEP162, RAC1, NRP2, SLC5A12, FGF14-AS2, RPS27P4, HMGB1P22, MAPKAP1, PCDHGB2, OR10B1P, OLA1, FAF1, PARVB, CCDC150, RPSAP50, CACFD1, RNU7-2P, PRKG1, CEP170P1, FAM20B, BPNT2, HNRNPA1P43, DENND2A, MFSD6, MIR3659,
CDKL5, PCDHGB1, STEAP2, PSMB1, FAM87A, F11-AS1, RNA5SP459, FRMD4A, KDM4B, LOC101927522, MIR4734, RPL18P1, HK2, RPL22P7, TPO, SEC24A, CCL18, NPSR1-AS1, RPL7P45, LIMS2, NIPSNAP2, CHKB, INO80D, DLEU1, CCDC38,
MTND2P19, RPS21P4, ENOX1, THAP12P9, ZFP64, TAS2R3, NELL1, UBL5P1, CDK15, ZNF536, FRAS1, ARMC8P1, SLC35F2, CLK2, LRPPRC, PCDH8P1, ZFAND3, PLCL1, MTM1, TNNC1, SHC3, SLC2A1-DT, THUMPD2, F13A1, GADD45G,
FABP9, MGAT4C, PCDHGA11, TENM4, MIR548H3, NHLRC3, RPL21P39, CKS1BP5, NAV3, HHEX, ZNF333, ERG, PTPN5, SIAH3, FICD, NRG3, MON1B, ADCY10P1, PRPF3, CADPS, EPHB2, PTGDR, CCL14, MIR4468, NACAP9,
MEI4, PPP1R3B, RPL21P67, NPM1P18, SPECC1L-ADORA2A, FTH1P2, KLF3-AS1, ATG3P1, ST8SIA2, MIR3974, LINC02817, AIMP1P2, CEBPZ, RASSF8, GUSBP12, TAAR6, PCDHGB3, MIR4472-1, RPL23AP38, NYAP2, LINC01587, KRTAP10-11, PRDX1P1, PTGFR, BAZ2B,
ZNF217, ZBTB16, CFAP97, HNRNPA1P11, HGF, GRK5, HCG4P7, RPS10P14, SP140, LOC102723654, KRT18P42, TLR3, AFDN, RPF2P2, ADGRF2P, LOC101927366, MIR4675, TRHR, PRKAR1B, FAM47E, MN1, IGBP1P1, OR7E101P, CEND1, RBFOX1,
HDAC3, PRAG1, RPL38P1, RNASE13, KIRREL3-AS3, HAS2-AS1, GRIP1, KRT125P, TOMM22P6, MBD5, OSBPL6, C2orf78, CHURC1-FNTB, RNA5SP63, AKAP7, ERC2, RAD51B, HCG27, LOC102723575, CNTN1, TMEM132D, ZNF628, GLT8D1, TSHZ1, LINC01267,
PIM1, SLC49A4, TP63, FOXL1, GXYLT1, ZNF438, TMEM182, CD96, IGFBPL1, AKR7A2, RIOK3P1, CACHD1, ZC3HAV1, ANKS1B, HGC6.3, OR2J4P, SQSTM1, GSTM3P1, PAPLN, RGS7BP, ADARB2, COPS5P1, MIR4785, SHISA6, KSR2,
NUFIP1P1, LOC101928964, SCHLAP1, HDGFL1, SNRPD2P1, LDB2, LINC00550, BRD3OS, RORA, ITGBL1, SAMD5, FAM220BP, BPIFB3, PSMC1P8, EIF2AP4, RPS18P10, RPL7P47, LINC02872, CAPN8, EFNB2, SYT14, SNX9, EPM2A, HAUS8P1, OTOR,
OR7K1P, ELOCP18, EEF1A1P34, INHBA, RPL35AP, PTPRU, FLJ33581, SLC22A15, PCDH7, BMPER, NUDT11, LOC100996251, VIM2P, ABCA1, LOC102723915, INSYN2B, TRAM1L1, AKR1C7P, COP1P1, RNA5SP38, EYA1, LINC00272, SLITRK3, SLC2A2, ERC1,
HSPA8P10, PDGFC, PIEZO2, MIR548AV, FTLP19, KAT6B, RPL7P5, RASA3, TEX11, SLIT2, WBP2P1, NRXN1, GALC, ZMYND8, GKAP1, DNAH6, GABRB2, LINC01255, LRP12, MIR6775, MRPL50P1, HCG4, ENAH, LOC101927325, MAP6D1,
NAMPT, EIF5A2, MIR1302-7, LOC643339, SH3BP5, FFAR2, ADGRG4, PPP2R5C, SERPINB13, CASC17, LINC00353, GOSR2, PSMD6, LINC00701, RPSAP48, MAPRE1P2, MIR5702, STUM, LURAP1L, SLN, CARMIL1, ELL2P1, TICAM1, GLULP5, PCDHGC3,
ZFP69, SPATA8, CYCSP17, C1QL2, MIR1289-2, AK8, GFRA2, SORD2P, RPS3AP6, TALDO1P1, RPL32P28, UTS2B, LINC00433, GM2AP1, ARF4P5, NECAP1P1, AQP3, ANKRD55, ISLR, FECHP1, SMIM23, RPS2P38, NECTIN3, GRIFIN, USH2A,
SLC4A5, PWP2, LOC102724122, HMCN1, FTH1P21, POU3F4, SPECC1, LMO4, SLC25A46, FNDC3A, TAF1C, MAST4, OR7H1P, COXFA4P2, MIR5579, ACTG1P13, RPL23P9, GRID2IP, CDH11, KIAA1549, MIR548AD, RPL15P15, RASSF5, PGBD4P8, GRHL2,
GPR157, HS3ST3B1, ADAMTS18, TMEM187, DDX17, SHROOM4, CDRT15P1, SLC24A2, TSHR, PLA2G4A, YWHAQP1, ZNF684, LINC00458, DYNC1I1, PALB2, CNTNAP4, LRRC4C, TMX3, RNA5SP215, ZNF804B, MIR1976, HCG26P4, NPTX2, MRPS36P3, ZNF599,
WWOX, MIR135A1, LOC81691, GAS1, RNA5SP37, PRDX4P2, CYP24A1, PDE8B, FGD4, RN7SKP6, NRROS, CERS6, LINC01561, UBE3A, TTC13, ITGB6, LRFN5, MRPS33P3, DRAIC, ALDH1L1-AS2, LRIG2, VPS13C, MTND4P17, VAV2, ISCA1P2,
KCTD21, GUSBP8, CNTN4, BCL2L11, MIR137HG, SEPTIN7P8, MED6P1, PRKCA, CGNL1, FAM120B, SORBS2, ALDH1A2, THBS2, GC, PCMTD1P3, HMGN1P22, GNA12, CCDC169-SOHLH2, MRPS18CP6, GBE1, LOC401320, ACOXL, SLC25A1P5, NPM1P28, RSL24D1,
DTNBP1, RPL26P3, MMADHC, P2RX7, FAT4, HMGN3-AS1, WDR72, PPARD, CYP51A1P1, OR10S1, GALNT17, RPL15P22, ERCC3, RPL6P5, MTG2, STK32B, UCN3, GLYAT, NRCAM, RAD23BP2, ERP29P1, RPL3P6, CCL1, TXNP2, CHSY3,
RENBP, MAP3K7, ACADSB, LOC101928977, OR10A2, CCNL2, ALB, RABGAP1L, RNA5SP231, CCDC178, NACA4P, PPP1R11, AKAP19, PCDHGA3, FBXO16, MAGIX, SYF2P1, ZBTB20, ATP5MGP4, MIR4510, RXFP3, LOC102723723, MIR6888, GHR, ATP10A,
RNA5SP173, D21S2088E, TRQ-TTG4-1, POLE, HSPD1P6, SILC1, COLGALT2, BRINP1, CASC20, MIR5007, PCDHGA7, EDA, SLC39A11, B3GALT2, KCNH8, LINC02915, UBR3, TENM2, SLC38A1, LINC01192, RNA5SP394, VRK2, CHKB-CPT1B, IFTAP, KIF5C,
GPC5, CEACAM7, MAD1L1, LOC101928236, COX7A2P2, ITGAE, EIF2S2P7, LINC00560, TMEM97P2, GAPDHP21, RAPGEF6, CWC27, LOC101929447, MEMO1P3, PTGES3P3, CACNB2, NHS, ABLIM2, NKAIN2, NF1, NDUFS4, ZXDC, ZRSR2, PTPRS, NCKAP5,
PTPRO, NEURL1, PTPRN2, KIF2B, DNAJA1P5, RNA5SP299, ARPC3P5, MIR1208, OR14J1, CYP4Z1, ACSF2, RPEP2, KCTD9P6, CLIP3, SLCO1B1, METTL4, ZDHHC9, RAB18, PDHA2, NEURL1B, EPHA4, LOC102723365, SRP72P1, RNU5B-5P, LRFN2,
REPS1, PEX14, AP1M2, LINC01484, KRT18P66, MRPL11P3, BTF3P7, RNY1P8, MIR4756, DEPDC5, MIR4719, RNA5SP275, TNK1, XYLT1, CASP3P1, TSHZ2, ALKBH6, SH3RF3, TMEM114, PCDHGA10, LIN28A, RRP12, NXNL2, TIMM17BP1, LUZP2,
ATOH1, THEMIS3P, PGBD3P1, AHR, ROBO2, MTND5P13, PLXNA4, GCC2, RNA5SP326, CAMKMT, LRRC55, IL1RAPL1, SGSM2, ENTREP2, HNF4GP1, NT5C2, MAT2B, CYCSP14, SSBP3, TMTC1, LRRC14, LBR, FGFR3P3, C9orf72, MIRLET7F2,
SLC27A2, RPH3AL, GALNT9, KCNK1, RPL41P5, CNTN6, HTR7, HSP90B2P, CALM2P1, UNC93A, ZMAT4, MIR7160, ENTPD4, RNA5SP228, BACH1, CCDC15, NUP50P1, SULF2, ADAT1, ZFP69B, OASL, MIR1297, PFDN6, ADGRL4, SLC38A10,
JAZF1-AS1, EEF1A1P37, NRSN2, VDAC3, MCPH1, MIR5100, PCMTD1, ARID4B, ADD2, TUNAR, GCNT2, ROBO1, SULT1C4, FAM32CP, LINC00645, MYH14, LRRK2, PDZD2, ADORA2A-AS1, RANP4, NALF1, MECR, MRAP2, SEMA3A, TMEM184B,
SLC36A1, EFEMP1, ANKRD34B, AIG1, NTRK3, VRK1, ZNF423, RPL9P19, GLULP6, LAPTM4B, ACTBP9, PIP5K1C, CLEC17A, ANXA7, AQP4-AS1, SEMA6D, MTND5P18, ZNF76, ZBTB37, LOC729164, ITFG2, IFNB1, DPYSL5, LOC101929080, TMX1,
RIMBP2, AKR1B10P2, REST, LIMA1, HMGB3P13, PLPP3, RBM33, RPL10P13, MYO3B, RPL18P8, KRT18P33, MATK, ABCA8, SPATS2L, GRAMD1C, OSTF1, KRT83, ENTPD1, TRIM31, MIR6817, RPL37P13, UBE2U, TRIM26, LINC00898, MRPS33P2,
HMGB3P23, FAM86FP, PA2G4P5, MIR7845, PSMA7P1, FAM168A, EIF4A1P7, KLF6, CA10, TERF2, COX5BP1, ATF1P1, CUX1, LY86, RPS3AP8, RGS6, RPLP2P3, RBMX2P4, SETBP1, GLUD1P5, HSPD1P15, ANGPTL1, SYN3, SOX5, ISCA1P6,
ARHGAP6, ZBTB11, PRRX2, RBM46, UGT3A2, LOC102723466, PHF11, MANEA, UBA52P6, ATP13A4, FAM221A, DUSP10, CCL15-CCL14, ESR1, LOC101926941, PLXNC1, GRIN2A, CDC42EP3, LRRC72, TSPAN13, DCAF8L2, RNFT2, SOD2P1, MAN1A2, NDE1P1,
GPR141, SNRPEP8, GCFC2, LINC00887, RCOR3, CTNND2, CD276, CHRNA1, CRPPA, SUGCT, NALF1-IT1, THEMIS, ST8SIA6, PEX12P1, MBOAT2, COPG1, SLC7A5, RPL11P2, TM7SF3, CNKSR3, KIAA1217, SLC25A5P2, LINC00616, PCDHGC4, RAB8B,
GNA14, DMD, LPP, SEMA5B, LARP7P4, TRAPPC5, LINC00923, LILRB4, TRY-GTA7-1, FAM241B, DYNLRB2, PRDX3, RPL3P8, FBXO15, CD1A, HEBP1, CDH20, SPAG16, IGBP1P5, DNAJB5, PRSS52P, PRUNE2, TCP10L2, DSCAML1, SPRY4,
MXRA7, LOC101929507, CCDC185, RPS3AP32, ARL4C, CLDN10, PCDHGB7, LINC00347, MIR217, HDC, RPL23AP35, XPR1, MYOZ2, LMO1, SHC4, TMPRSS15, LILRP2, CMC1, PSMA6P3, PALLD, PRKD1, CA12, RPLP1, SMARCC1, RPS6KA2,
SRSF5, MIR6834, KCNA3, ZNF407, CIDEA, CSF1, SLC17A6, AP1S3, PSME2P2, STK10, EVC, MIR4289, C8orf74, SND1, ANP32BP3, VN2R12P, MIR5683, SLC16A7, LOC101928978, KLHL12, JRKL-AS1, WFDC21P, ASTN2, NRG1, PCDHGB5,
NUDT12, RGS7, PTCHD3, C5orf15, CUEDC2, SS18L1, INHBA-AS1, EIF4A1P13, RPL17P14, TEX36, CRYL1, PPL, PRTG, MIR766, CEACAM3, EPC2, RBMS1, LINC01518, NALCN, ASS1P13, SMUG1P1, MIR4432, SRXN1, FAM135A, GAD2,
QKI, RNF10P1, RNA5SP32, ISLR2, HMGN1P38, GRK5-IT1, SNED1, HSD17B12, MYH11, LINC01549, DDX11, EOMES, WDFY3, LOC101929633, PCDHGA5, NAT1, PNPLA8, AKAP6, NPAS3, BKGD, ERCC4, EIF4E, HNF4G, ATP6V0E1, DPP10,
ISCA1P3, GALT, ADHFE1, SETD2, RUNDC3B, HTR5A, STAU2, PRSS35, IFNAR1, SCIN, RPL12P40, FHOD1, ETNK2, MTND1P19, ARHGAP24, ATP2B2, KCNK12, PCNAP3, PEX2, MGAT5, NDUFA5P5, BNIP3P1, RPL31P9, FOXP2, VAT1L,
ADAD1, HSP90AB3P, RASGEF1B, KIF28P, EDIL3, FAM47E-STBD1, KRT18P50, RPSAP12, ARHGAP32, CORO2B, SNTB1, ITPRID1, SMARCA2, PGBD4P4, ACTR3BP5, OR7E16P, SPACA7, ZNF630, SLC22A3, TMEM215, PPP1R3A, AURKAIP1, GJA5, RPS6P13, CSMD3,
RUNX2, SNORD3F, RPL7AP18, OTP, HMGN2P24, ZNF426, LINC01194, TAC1, RPS8P3, ZNF714, VCX3A, BEND7, ZNF365, RNU7-41P, PELI2, CPT1A, PURPL, SYT9, PHACTR2, PREX2, LOC101928231, MCFD2, CUBN, GARIN3P1, OXCT1,
POU5F1P2, NETO1, RORB, MEMO1P2, RPL35P7, RPL26L1, TMEM51, UHRF1, RSL24D1P7, NRXN3, CACNA1C, HNRNPKP3, BOC, CHCHD3P1, ADD1, PTPRT, PCDHGA4, KIF5A, NDRG2, SPATA6L, CD69, LIG4, MUSK, LINC00977, NME8,
GBP1, GEMIN8P1, PPARGC1A, GJA8, S1PR2, NBAS, RNA5SP396, ZNF430, DSCR4, TRE-CTC16-1, NUDT13, BHLHE40, ASS1P10, SLC45A1, LHFPL3-AS2, TNKS, ACTN4P1, PPP1R36, SERPINE2, OR13C4, COL5A1, PPIP5K2, MATN1, TFAMP2, SNRPCP7,
RPL7P40, AHCYP3, SPART, DIP2B, TPTE2P6, HNRNPA1P74, SNX13, EEF1B2P2, COQ8A, FKBP1A-SDCBP2, ATP5MGL, LOC102724363, UNQ6494, NDFIP1, LOC339298, RPS14P7, ST18, LINC01550, TMEM132B, FCGBP, HDAC4, SGCZ, RPL37AP4, PARD3, OR2M4,
MALRD1, KAZN, ALPK2, C1orf185, ARID1A, KRT8P25, OR5V1, UBE2WP1, RAD9A, ARHGAP22, ZNF596, PBX3, RRM2B, PLCB1, PLSCR5, CBLN2, LINC00159, TPM1, LINC01060, CASC15, ASS1P12, LINC00881, TRHDE, IRX2-DT, CISD1P1,
RPL7AP14, ZNF141, RPS4XP7, KITLG, VN1R55P, H3Y1, RPL23P5, RCBTB1, POLE4, PRAMENP, MORN1, DENND5B, MIR4268, LETM2, SORCS1, DAOA-AS1, WFDC1, SLC39A12, JPH1, TBX15, GPA33, NANOGP8, MYL6P3, BUD13, NSG1,
MARF1, LOC171391, LOC101928162, RXFP2, TRIM69, HAVCR1P2, HINT1, DSC3, TCL1A, NFIA, OR10G6, RPL21P119, LARGE-AS1, BABAM2, HSPA9P1, HLA-DMA, EEF1A1P22, MAIP1, MIR3144, OLFM4, PLEKHG1, CKS1BP2, IMMP2L, DTX1, HTR6,
SOHLH2, TTN, ADPRHL1, CBS, HNRNPLL, SEC14L1, NUDT10, ENSAP2, MIR1302-8, LINC01043, SCP2D1, ECSCR, ACTA2, HSPA9P2, HUS1B, LUZP4, LCE3D, SLC46A2, RPL21P55, ITIH3, AKR1B1, RPS3AP23, RPS6P24, TANC1, TRERF1,
ST13P20, SMOC2, MIR5708, SLC16A1-AS1, RAB27B, UNC13C, TMEM229B, SHISA9, EPB41L5, RPL13AP21, RNU6-26P, CDH4, PABPC1P8, DUSP22, ZPLD1, C8orf48, GRIK1, SYNE2, TSHZ3, ATP5MC1P8, LOC101929555, PTMAP5, KRT18P14, FABP4, DCC,
RPS17P12, MIX23P2, PTK6, CMKLR1, FTO, MINDY4, RAB15, BHLHE41, CDKAL1, LGMN, RPL36AP10, UBL3, CDH18, IRX2, ARL2BPP1, SATB2, RPS26P33, SLC14A2, TMEM260, GABRG1, MAX, ME1, NDUFA5P9, MSC, THRB,
TLE1, NIPAL2, LINC01395, OR7E25P, RPL9P23, EMP1, PSMC6P2, FLJ20712, BIN2P2, MSANTD2P1, KIF25-AS1, LINC01010, GRIN2B, MCM3, MAP1LC3P, RNU1-18P, GPR26, TCF15, LINC00907, FHP1, RPL18P13, FST, NSD3, LOC101926942, ERBB4,
FAM181A-AS1, KIFC1, MIR3147, LOC388849, ST13P18, OSBP, SYNE1, GMDS-DT, TRK-TTT7-1, RIPPLY3P1, RNF39, ZNF652, MIR125B2, LINC00945, CEP112, RPL32P7, ZBED5-AS1, FOXQ1, CYCSP26, PLD5, YWHAZP5, LOC101927525, TSBP1, EIF3LP1, OR10V2P,
BICD1, TENT5A, PCNX2, CICP16, LOC100134368, B2M, BCORL1, STEAP3, TMEM45B, BPESC1, LETR1, RPL29P29, LINC02694, IGSF5, RPS26P51, JCAD, LSP1P3, ANKS6, FAM20C, RPL23P3, MTND5P4, SLC16A1, RDXP2, EXO5, ATXN8OS,
FBXL2, KLF7, UBE2V2, CYB5AP5, AMD1P1, ZBTB7C, AGT, CCDC148, GPC6, ZNF236, COL6A1, MINAR1, TRAF5, CCDC167, MIR6078, EPOP, PRAMEF12, RPSAP37, EYA2, SWINGN, IMPDH1P8, ZNF697, RPS6P4, LINC00924, HSPE1P16,
CLIC4P1, DPF3, TGM5, RPL36P1, MME, CFAP70, CDH23, SHOX2, MTCO1P2, HTR1B, MYO18B, LINC00507, RPL23AP54, RPL34P8, MTND1P36, CTBP2P6, OR4K17, RPS26P39, RBBP4P6, RPL9P13, SUPT3H, SOCS2-AS1, SGPP2, GAPDHP70, RYR3,
ZNF699, TOX, LHFPL3, KIF21B, ARL5A, RBM43, STAC, BCHE, LOC101927421, SMG7-AS1, RPLP2P4, GLYCTK, DUXAP5, NUDCP1, OPA1-AS1, NEK4P3, AMPH, TCF4, HSPE1P1, RNU6-21P, TRE-CTC14-1, SIL1, DEPP1, POMGNT2, PCP4L1,
IPCEF1, IMPDH1P3, RAC1P1, PCDHGB4, ADAMTS17, CICP18, PXDN, MIR548M, SPATA33, SLC24A4, MRPS16P2, ANKRD50, ATP10B, CYFIP2, CAMK1D, HMGB3P4, COX5AP1, LPAR1, RPS15AP34, SRD5A2, RNA5SP266, ABHD5, STT3A, PPP1R14C, LOC401324,
SLC44A3-AS1, TRIB3, BORCS7-ASMT, RPL35P6, LINC01592, FANCC, RANP6, ATP5MC2P2, OSR1, PROC, C6, EMX2, GLDC, LINC02911, RPL21P36, CHRM3-AS1, LINC01107, TRANK1, RPL6P18, EXOC6, ST6GALNAC1, MROH3P, GNG12-AS1, DROSHA, PRPF40A,
ADAM20P3, KCNS2, INSYN1, RBMXP1, PANK1, RPS13P7, LINC00470, CASC16, RNU1-15P, PLPP4, SUSD2P1, TDRD7, PRR11, GPKOW, FNTB, TNFSF18, BACE2, APOBEC3B-AS1, PSPN, ALCAM, TECRL, NEUROD6, GABRG3, COX5AP2, HMGN1P32,
SOWAHD, ENGASE, RPS11P1, LRRC24, IL17RB, CCDC169, LINC00639, ASIC2, LINC01248, DGKK, HLF, LSM3P2, RPL36AP17, GTF2IRD1, GABRG2, FBXO34, HCN1, RPL23AP22, TRI-AAT12-1, PCDHGA6, LCE3E, RNPC3, PHLPP1, DDX41, CDC42SE2,
ATP8B1, MOG, RPL24P9, PPP6R2, CENPC, TANK, CYCSP3, RPL9P15, RPE65, UNGP2, RPS17P8, MIR7515, INSR, ACSL4, RNU6ATAC5P, CTIF, OR13C3, PNPT1, REC8, ABCB1, NOAZFP, MAP3K21, SEMA3C, LINC00922, CABLES1,
RND3, BMPR1AP2, WDFY2, LINC01119, SNX24, H3P6, MAGEB18, LAMA2, UPB1, RBMX, PCDHGA1, FSTL5, DIAPH1, SUCLA2P2, PIK3CG, RPL7AP23, SLC4A8, FSTL1, GASK1A, RPL7AP53, CARS2, CCNL1, POM121L2, ICE2P2, MRPL42,
UTRN, TRC-GCA5-1, CS, SPP1, TPPP2, TTBK2, LOC100132731, APCDD1L-DT, PHLPP2, CBLN4, ZFHX4, SLC7A1, NPIPA8, MCUB, SDR16C5, RAB9BP1, STX3, PC, RPP40P1, VSTM2A-OT1, ADGRB3, RPL36AP21, MRNIP, RPL21P124, MTND5P27,
LCE3A, SDC3, IL15, LIPG, RPS17P2, MARCKSP1, ABCC4, MIR4644, CIBAR1-DT, CNTNAP2, OR7E104P, HMGN2P26, RNY5P4, DYNC1H1, CHD9, UBE2I, ARL4A, HIGD1AP4, LOC285423, LINC01239, HSF2, OSBPL10, PPP1R26P5, CCDC146, ZNF521,
RANBP3, GJB6, ANKRD26P4, MIR4778, CYCSP24, AVPR1A, VIP, FLJ31104, MIR4706, RAB27A, LOC102723716, CA8, OR2T33, LOC100505549, FOXN2, AK3, LOC101927572, PLXDC2, SFMBT2, PCSK6, SGTB, SH3BGRL2, MIR4462, PRG4, TMEM184A,
CMC2, KRT18P63, ARPP19, LOC401478, FIGLA, TRK-TTT15-1, C16orf82, PLCL2, TNP1, PAG1, DPH6, TMEM132E-DT, STEAP4, GCNT3, TRIM29, RNY4P22, RAC1P6, MUC19, KLF7P1, SLC12A1, HACL2, MIR4660, ADRA1D, DPYSL3, FGFR3P4,
LDHAL6EP, STARD13, PRL, ATP5PBP6, GALNT6, ZFYVE28, ALKAL2, LOC101928704, LRATD1, PRDM16, KRT81, FLRT2, TUBB4BP7, CBX5, CLDN23, HMX3, MAN2A1, MIR4643, CCNB1IP1P3, HNRNPA1P50, HNRNPA1L3, RPS15AP22, CDK10, ATP6V1G1P7, LINC01258,
WNT5A, MORC1, GRM7, APOL4, FAM174B, GTF3AP5, TSPEAR, KIR3DL3, TC2N, SCUBE2, MAFK, COP1, SIK3, GRK3, SCG2, HR, MKS1, INSIG1, PHACTR3, POMP, PCDHGA12, RPL21P37, MAMLD1, TBX5, RAPGEF5,
TRAPPC2P2, MYO16-AS1, CCDC141, ZCCHC2, NAALADL2, PCDH18, TUBAL3, TENM3, SH3BP4, HMGN2P21, NEMP2, KMT2A, RPS9P3, SASH1, IMPG1, EGLN3, GPC5-AS1, RASSF4, LINC00613, FAM124B, TRIM37, INMT-MINDY4, RNA5SP236, TAP1, GALNT15,
MIR492, NTRK2, SEPTIN2P1, BCL2, COL24A1, LINC01007, MRS2P1, NEO1, EPHA7, CDC14C, PCP4, CAAP1, LRRC7, LINC01164, DHCR7, SPOCK1, LOC100507065, RAP1A, MEOX2, ZNF804A, TPT1P9, GNG5P5, BATF, HTR2A-AS1, MRPL24,
MIR8054, KLHL13, LYRM9, MVB12B, HNRNPA1P38, AGBL1, DCLK2, OR2N1P, SPTLC1P2, SLC9A9, RSPH1, TEAD4, MECP2, RPL11P1, HUNK, FABP3P2, ZC3H12C, UBALD1, PRTFDC1, LLGL2, PSMC1P12, SLC8A1-AS1, MAPRE1P1, MTND1P24, FHIT,
RPL35AP15, ETS1, RNU6ATAC3P, IZUMO3, DAPK1, TNRC6B, STON2, KLK6, HLA-DRA, CREB5, HLA-DMB, NDC80, RRM2P4, HSPA12B, LINC00240, OTOL1, PFKP, MRPS36P2, HMGB1P15, PFDN1, S100A9, LINC02898, CNTN5, TRIM40, UBA52P1,
HTR1E, SLC8A1, NCK2, LINC01247, OR10V1, OR9Q1, ANK3, IL20RB, DSEL, HS3ST3A1, FDPSP7, FKBP1A, MANCR, ALDH1L1, LINC00487, TMCC1P1, OR2AI1P, TM4SF4, LRGUK, GPALPP1, C6orf118, KLF15, CNPY1, NAA10, DCDC2C,
BZW2, TRH, SON, RPL29P18, UTP14A, COL11A1, FIGN, LASP1, OR5BP1P, S100Z, SRC, MSI2, TERF1P3, LAMA1, KIR3DX1, SHISAL1, LOC102725019, IL1R1, TUSC1, ARIH2, FABP5P10, SEMA3G, DOK6, DPP6, LPP-AS2,
PSMC1P3, LOC101929019, RNA5SP169, GRID2, ROS1, SV2B, TRIM10, FABP5, MICOS10-NBL1, METTL25B, RPS19P6, LOC401287, KIAA0232, LAMA5, CHST11, MIR4686, TMEFF2, KIF27, LINC00640, SEPHS1, KRT18P36, ADAMTS13, RPS3AP5, SIRT5, AQP9,
CTRC, ECRG4, NKX2-4, U2AF1, ZDHHC22, GUSBP10, TMX4, RPL6P8, APLNR, FLJ31662, PCSK5, ENTPD1-AS1, RPL39P30, HSPA8P8, CCNYL2, SLC25A5P8, MKX, ATF1, CACNA2D1, RPL12P2, C3, KIRREL1, RPS21P5, LSM3, MACROD2-AS1,
RAB11FIP2, PTPN14, GUCY1A2, MIR3202-2, RNA5SP433, IFI44L, NRP1, NRBF2P3, SLC2A5, AKR1C4, NAV2, RPL18AP17, ATXN7L1, SUMO2P2, ZNF184, RPL7AP40, RNF180, TOR1AIP1, JKAMPP1, MCEMP1, TIGD4, CNNM2, ANXA1, PSORS1C3, TLR4,
IFNW1, RPL18AP6, IRX5, HNRNPA1P46, FAM95C, STK35, FEM1A, PTGES3P1, TRIM23, CRHBP, OR2H4P, ACTN2, PPP6R3, LOC729218, SLEAR, SLC6A20, FRMPD1, RSAD1, RPS27P10, TRIM27, LRRC30, KRT18P62, MSNP1, FBLN7, VEPH1,
DLX2, VWA8, SLC9A4, LOC646034, FMR1-AS1, HSP90AA4P, TBC1D22A-AS1, LOC101928937, HNRNPA1P20, FBXO8, RPL37P10, FUT9, IRX4-DT, ESYT3, DAP3, ARFIP1, KRT8P7, LOC100132735, TMEM192, HS3ST4, CYYR1-AS1, TUBGCP3, MSRB3, AMELX, SSX6P,
PPP1R9A, ATP5F1EP1, LINC01168, TECRP2, MARK2P12, OAF, TOR1AIP2, POLR1H, PAX5, CTNNA2, SOCS5P5, MIR138-1, LINC02393, RPL13AP13, RAB6A, OR14A16, KRT8P1, LINC01581, OR2J2, RPL23P4, PPP2R2B, NOTCH3, ODF1, ZBTB46, ZFYVE1,
CCT6P5, NXT1P1, TNFRSF11A, CRTAM, RPS17P11, NPM1P17, ERGIC1, ZFAND6, ADH5P2, RNA5SP87, TSLP, MIR573, MCFD2P1, RAPGEF1, GLIS3, HMGB1P41, AQR, CEACAM5, CFAP144, MTRNR2L5, TRABD2B, TRMT9B, PALS2, PRDM15, SS18,
TMEM74, CLEC14A, PPFIBP1, EEF1A1P9, CPT1B, SLC10A2, IRX6, MIR588, ELAVL2, RNF32-DT, MIOX, PITRM1-AS1, PAK6, YWHAQP9, USP36, CASK, CPA1, YPEL5, KCNK16, PHF8, PAX4, HSPE1P20, QRSL1P2, SGO1, RIN2,
IFNNP, LOC101926964, BRD9, KIF16B, SYNJ2, MOCS2, MMP20, PGM1, LOC101928135, ATF7IP2, RETREG1, PSMF1, COX6CP4, LAIR2, TM4SF18, PLPP6, UBE2R2-AS1, STAMBP, ZBTB49, TAAR5, LOC100287944, LOC101927314, MACROD2, MIR3164, MAP3K2,
PDE4D, SLC35B4, ZDHHC20P4, NCSTN, LINC00520, KIAA0087, RPS27P22, DAZL, RNF217, LRTM1, MTCO3P1, THPO, UBASH3A, TUFMP1, THBS4, RNGTT, ASB18, ARHGAP26, PCDHGA9, HMGB1P18, PDHX, RPL21P32, RPL26P28, MFAP3L, FGF14,
LOC101928114, COL22A1, LINC00676, NPY2R, HS3ST2, AFP, MRPL21, GON4L, AGAP1, LINC00692, SPTLC1P1, RNA5SP272, CWC22, RASGRP3, RUFY1, SNORC, NRIP2, SMAD3, RPS10P8, DMAC1, RPL21P110, KCNJ3, PCDHGA8, LOC102724133, HIGD1AP6,
PEBP4, TGM3, ZC3H13, ZMIZ1, PPIC, NBPF21P, LINC00652, HDAC11, SP4, DMRTA1, MIR4529, FHOD3, MIR924HG, HSPA8P12, RPL36AP26, FBH1, MIR4464, MBP, GRK7, RPS10P9, FBXO32, TEX26, SYNE4, HPSE2, AGMO,
PITX1-AS1, GRM5, RPL7P59, WDR11-DT, YWHAZ, NEK4P1, LOC101929475, MARCHF1, CAHM, KRT86, BCL7A, SERBP1, CHST3, PRKN, ARHGAP4, CIT, LINC01539, ETV6, SLC29A3, OR10A5, WWTR1, SHH, LINC01621, SSR1P1, ESPL1,
LINC00581, SLC35F4, MYEOV, EID3, NLK, ANO5, SCD5, WDR25, RNA5SP397, POLR3DP1, ECD, AQP7, MTND2P30, PRIMA1, GALM, TAF9P3, EPS8L3, CYCSP39, PRR20A, RSPO4, SPTLC3, RPS15P6, LOC100129534, NMNAT1P2, MTND3P6,
CEACAM6, CENPF, TRR-CCG1-2, MRPS6P4, MIR1302-4, VN1R71P, WNT9B, CCDC148-AS1, RPS29P5, AGPAT4-IT1, BTNL2, LINC01580, TCERG1L, CCDC71L, LFNG, ARHGEF7, LINC00395, C1QB, SAP130, LBH, TXLNB, HNRNPCP9, NCOA2, LOC101929028, TMEM18,
RPS19P4, RPL31P40, RPL15P21, FLNB, CUX2P1, LOC102723928, MTHFD2P6, CACYBPP1, CDC42EP4, ADORA2A, CORO1C, MIR3681, RNA5SP347, COQ10BP1, LINC00707, KLHL29, VENTXP7, MTPN, TRIM60P13, ASB5, OSBP2, MIR6134, RPL5P26, PGAM1P13, LOC101927998,
TPRG1-AS2, PCDH15, HLA-C, LOC100128653, ODF2L, SLCO2A1, KRT8P37, SCML2P1, CAMTA1, SCNN1A, FAH, ATP6V0E1P4, GRAMD4, CACNA2D3, KLHL30, MUCL3, IRAK1, ELMOD1, RPS27P20, ZBTB14, RASSF2, FAM204DP, IL1RAP, LINC00658, ATP5F1EP2,
CPS1-IT1, SIPA1L2, DCAF17, MDGA2, LCE3B, TRE-CTC12-1, LACC1, LINC00971, ATP12A, SLC25A37, NXPH1, WDR46, ANKRD52, FMNL2, LOC101927849, RPL21P117, A4GALT, SPHKAP, TSPAN9, ARL2BPP5, LINC01101, AS3MT, SRSF4, LINC00460, IRS1,
RPL7AP12, LINC03122, KCNK9, LINC01019, PDE8A, SLC23A2, ZNF454, PHOSPHO1, SNRPFP3, MACIR, LARGE1, KCNC2, UNGP1, MIR34A, SUSD6, CDYL2, FBXW7, AKAP11, NPY, VGLL2, TFEC, ENOSF1, PDLIM1P3, SH3PXD2B, FIBIN,
DPY19L2, CCL23, HIRA, MIR4662A, NMNAT3, TRY-GTA4-1, LINC01341, MIR548F1, SERF1AP1, HNRNPA1P67, LSAMP, PCDHGB6, RNA5SP220, MRM2, APOOP2, ZNF679, SDHCP1, NALF2, TULP3, BMP7, HECW2, PPIAP16, GPRC5D, XRN2, NFYAP1,
SLC9A1, ELAC2, GAPDHP26, MIR6873, NLGN4X, CCDC6, PGBD3P2, LINC00904, MTX3, HMGN2P33, AIFM2, EPB42, EZHIP, MBNL1, RPL7P55, XKR4, RNA5SP404, MTND4P13, EBF1, ZFAT, LOC101927339, PDCD6IP, LINC00702, CNGB3, KAT14,
LOC100506444, TRY-GTA12-1, UNC5C, GOT2P1, SFTA1P, ZNF770, LRP1B, USP31, CDH10, RPSAP20, CNTLN, NOL4L, KCNMB2, LTBP1, COBLL1, LINC01422, RRAGC, EYS, LINC01551, ZNF646P1, PIRAT1, DNAAF1, RPL10AP3, RNA5SP225, FBXW11,
RPL21P50, NBL1, RPL22P22, ZSWIM5P3, FYN, OR4N5, GAPDHP29, ZBTB38, RPS29P8, TFEB, RPS20P25, SORL1, EEF1A1P7, RPL36AP25, RNA5SP142, TMCC1-DT, FAT1P1, COX6A1P1, MRPL51P1, NIN, PAPOLA, TPD52, RPS12P10, ISM1, MIR4275,
CITED2, SMARCE1P2, PPP3CA-DT, GRTP1, LOC102723512, SMIM21, RGMA, SPMAP1, LINC00708, ULBP3, SCEL, C16orf96, CKS2, MIR514A3, WDR95P, SLC4A4, RPL26P21, GRK6, MARCHF4, LINC00824, COXFA4, PPIAP10, KCTD1, RNU6-34P, GAPDHP68,
MROH2A, DNMT1, GALNT14, PTPRM, COL4A1, ARL14, UTP25, LINC01285, HES1, ADAMTS6, DDX18P2, MIR606, RFC3P1, LINC01014, LINC01553, ITGA11, LINGO3, RPL21P80, GYG1P2, CRMP1, RAD23A, SLC14A1, MTERF3, ZNF123P, SPTSSA,
RPS7P5, PALM2AKAP2, GUCY1B2, NT5DC1, UBASH3B, LOC150935, HTR1A, GYS2, SLC24A3, CRBN, MUPP, SSBP3-AS1, PCDHGA2, COL9A1, TLNRD1, LINC01252, TARS2P1, LINC02860, SQOR, RASAL1, CNTF, RNA5SP208, SH2D4A, RPS23P3, KLRF1,
RPL7L1P1, RPL21P71, RPL31P31, POMZP3, GBX2, VWA8-AS1, SLC12A3, GDNF-AS1, LY86-AS1, SSBP2, COL26A1, PRICKLE2, GAPDHP53, CDC123, YEATS2, ENPP6, TFDP1, MRPL48P1, DTNB, RNASE9, TUBB6, COX17P1, AUTS2, RPL31P35, GBP3,
ACTBP1, RNA5SP430, FLT4, HMGN1P9, DIRC3, PEPD, C16orf78, RNU7-65P, MIR4420, AGXT2, OR5BD1P, NNMT, USP3, TIFAB, SMG7, PDX1, POU6F2, METTL21EP, GALR1, SUMF1, RPS27AP4, PTER, TMEM220, MTCL1P1, CAVIN4,
WNT7A, TSG1, BANK1, ADCK1, VWC2, ACACA, SUMO2P1, FAM8A6P, CDK5P1, RPL21P46, APIP, CSRP3, HBEGF, GLI2, KRT18P40, RAP2A, EML6, MRPS33P4, PDE10A, SH3RF2, ZEB2P1, VLDLR-AS1, DISC2, ZNF831, BTF3P13,
TRIB2, ABR, TRE-CTC9-1, LOC728755, FAM20A, IRAK1BP1, OLIG2, POU1F1, ZNF121, OR10V7P, ZNF133, KICS2, TTC17, MIR5680, RPL34P31, SLC66A1LP, MTL3P, TBCA, PTCH1, LOC400548, LRMDA, ARIH2P1, LINC00856, SLC44A1, LOC101927874,
TMEM121B
